Gene set: early endosome to late endosome transport
Species: Homo sapiens
Database: Harmonizome dataset GO Biological Process Annotations
Description: The directed movement of substances, in membrane-bounded vesicles, from the early sorting endosomes to the late sorting endosomes; transport occurs along microtubules and can be experimentally blocked with microtubule-depolymerizing drugs. (Gene Ontology, GO_0045022)
Link: http://amigo.geneontology.org/amigo/term/GO:0045022
Set type: biological process
Association: gene-biological process associations from curated gene annotations
Measurement: association by literature curation

Genes (19):
- AKTIP (AKT interacting protein)
- ANKRD27 (ankyrin repeat domain 27)
- EEA1 (early endosome antigen 1)
- EMP2 (epithelial membrane protein 2)
- FHIP1B (FHF complex subunit HOOK interacting protein 1B)
- FLNA (filamin A)
- HOOK1 (hook microtubule tethering protein 1)
- HOOK2 (hook microtubule tethering protein 2)
- HOOK3 (hook microtubule tethering protein 3)
- KIF16B (kinesin family member 16B)
- LMTK2 (lemur tail kinase 2)
- LYST (lysosomal trafficking regulator)
- PIK3C3 (phosphatidylinositol 3-kinase catalytic subunit type 3)
- RAB5A (RAB5A, member RAS oncogene family)
- RAB7A (RAB7A, member RAS oncogene family)
- SNF8 (SNF8 subunit of ESCRT-II)
- SNX16 (sorting nexin 16)
- STX8 (syntaxin 8)
- VPS4B (vacuolar protein sorting 4 homolog B)
